microRNA set: ARHGEF1
Species: Homo sapiens
Database: miEAA, NPInter mature

microRNAs (1):
- hsa-miR-331-3p
